# GAPDH

Organism: Homo sapiens
Source: miEAA, miRTarBase mature

microRNAs (27):
hsa-miR-218-5p, hsa-miR-501-5p, hsa-miR-23b-3p, hsa-miR-92a-3p, hsa-miR-484, hsa-miR-324-3p, hsa-miR-342-5p, hsa-miR-877-3p, hsa-miR-320a-3p, hsa-miR-615-3p, hsa-miR-149-5p, hsa-miR-93-5p, hsa-miR-29b-2-5p, hsa-miR-25-3p, hsa-miR-17-3p, hsa-miR-423-5p, hsa-miR-17-5p, hsa-miR-769-3p, hsa-miR-331-3p, hsa-miR-96-5p, hsa-miR-1229-3p, hsa-miR-644a, hsa-let-7b-5p, hsa-miR-766-3p, hsa-miR-29c-3p,
hsa-miR-106b-3p, hsa-miR-296-3p
